negative regulation of DNA recombination (GO:0045910)
Caenorhabditis elegans, WormEnrichr library GO Biological Process 2018

Set type: genes annotated to a Gene Ontology biological process

Genes (9):
- dpy-28 (Condensin complex subunit 1)
- him-6 (RecQ-like DNA helicase blm-1)
- msh-2 (DNA mismatch repair proteins mutS family domain-containing protein)
- msh-6 (DNA mismatch repair protein)
- mut-7 (Exonuclease mut-7)
- rcq-5 (ATP-dependent DNA helicase)
- rde-2 (CABIT domain-containing protein;SH2 domain-containing protein)
- rde-3 (PAP-associated domain-containing protein)
- rtel-1 (Regulator of telomere elongation helicase 1 homolog)
